Organism: Danio rerio
Source: Gene Ontology annotations
Aspect: biological process
Evidence codes: IEA electronic annotation; IGI genetic interaction; IMP mutant phenotype; ISS sequence or structural similarity

Genes annotated directly (8):
- gan (gigaxonin): acts upstream of or within, IMP PMID:31503551
- qkia (QKI, KH domain containing, RNA binding a): acts upstream of or within, IMP PMID:21447554
- ift122 (intraflagellar transport 122 homolog (Chlamydomonas)): involved in, IMP PMID:20493458; IEA
- intu (inturned planar cell polarity protein): involved in, ISS
- dzip1 (DAZ interacting zinc finger protein 1): acts upstream of or within, IMP PMID:15115751
- emilin3a (elastin microfibril interfacer 3a): acts upstream of or within, IGI with ZFIN:ZDB-MRPHLNO-140114-6, ZFIN:ZDB-MRPHLNO-140114-7 PMID:24131633
- emilin3b (elastin microfibril interfacer 3b): acts upstream of or within, IGI with ZFIN:ZDB-MRPHLNO-140114-6, ZFIN:ZDB-MRPHLNO-140114-7 PMID:24131633
- wdr11 (WD repeat domain 11): involved in, ISS

Further genes annotated to more specific terms (21):
ptch2, ptch1, kif7, mosmoa, shha, gpc3, tmem216, mosmob, setd7, ift88, drc4, gatad2b, cibar1, smurf2, rest, gpr161a, smo, shhb, tulp3, mgrn1a, gli1

GO term: regulation of smoothened signaling pathway
Any process that modulates the frequency, rate or extent of smoothened signaling.
Identifier: GO:0008589
Synonyms: regulation of hedgehog signaling pathway; regulation of hh signaling pathway; regulation of smoothened signalling pathway
Parent terms: is a regulation of signal transduction
Regulates: regulates smoothened signaling pathway
Child terms with annotated genes: negative regulation of smoothened signaling pathway (12); positive regulation of smoothened signaling pathway (10)
